Organism: Homo sapiens
Source: miEAA, miRWalk GO mature

microRNAs (7):
hsa-miR-33b-5p hsa-miR-758-3p hsa-miR-27a-3p hsa-miR-26b-5p hsa-miR-26a-5p hsa-miR-33a-5p hsa-miR-19a-3p

microRNA set: GO0034380 high density lipoprotein particle assembly
